# Clathrin derived vesicle budding

Organism: Homo sapiens
Source: Harmonizome dataset Reactome Pathways 2014
Set type: pathway

Genes (61):
PICALM, SNX9, FTH1, NAPA, BLOC1S4, DTNBP1, HSPA8, RAB5C, FTL, VAMP7, YIPF6, TXNDC5, GAK, TPD52, AP3S1, M6PR, DNASE2, SNX5, VAMP8, CLTC, GNS, SH3GL2, ARRB1, BLOC1S6, CLTA,
CPD, AP1M2, TGOLN2, TBC1D8B, SNAPIN, AP1G1, SNX2, CLINT1, AP1B1, AP4B1, PUM1, SNAP23, IGF2R, AP1M1, TPD52L1, DNAJC6, AP3B1, SH3D19, HIP1R, AP1S3, AP1S1, PIK3C2A, ARF1, STX4, BLOC1S1,
NECAP1, GBF1, DNM2, TFRC, AP1S2, VAMP2, CTSZ, BLOC1S3, AP4E1, SORT1, OCRL

Link: http://www.reactome.org/PathwayBrowser/#/R-HSA-421837
